decreased susceptibility to osteoporosis
Mus musculus, Mouse Genome Informatics, Mammalian Phenotype annotations of single-gene genotypes

reduced likelihood that an organism will develop a reduction in bone mass or atrophy of skeletal tissue, usually accompanied by gross changes to bone matrix, leading to bone fragility

Identifier: MP:0012072
Synonyms: increased resistance to osteoporosis; reduced susceptibility to osteoporosis
Parent terms: is a abnormal susceptibility to osteoporosis

Genes whose perturbation gives this phenotype (5):
- Sfrp4 (secreted frizzled-related protein 4): Sfrp4<tm1Maki>/Sfrp4<tm1Maki> PMID:27117872
- Mir185 (microRNA 185): Mir185<em1Smoc>/Mir185<em1Smoc> PMID:30787286
- Fndc5 (fibronectin type III domain containing 5): Fndc5<tm1.1Brsp>/Fndc5<tm1.1Brsp> PMID:30550785
- Hivep3 (human immunodeficiency virus type I enhancer binding protein 3): Hivep3<tm1Glm>/Hivep3<tm1Glm> PMID:22573816
- Lrrk1 (leucine-rich repeat kinase 1): Lrrk1<tm1.1Smo>/Lrrk1<tm1.1Smo> PMID:23526378
